DMKN
Homo sapiens, miEAA, NPInter mature

microRNAs (58):
- hsa-miR-103a-2-5p
- hsa-miR-1224-3p
- hsa-miR-128-3p
- hsa-miR-1321
- hsa-miR-136-3p
- hsa-miR-138-1-3p
- hsa-miR-138-2-3p
- hsa-miR-140-3p
- hsa-miR-141-3p
- hsa-miR-142-3p
- hsa-miR-143-3p
- hsa-miR-145-3p
- hsa-miR-148a-3p
- hsa-miR-148b-3p
- hsa-miR-149-3p
- hsa-miR-152-3p
- hsa-miR-181a-2-3p
- hsa-miR-185-3p
- hsa-miR-194-3p
- hsa-miR-200a-5p
- hsa-miR-217-5p
- hsa-miR-23a-3p
- hsa-miR-23b-3p
- hsa-miR-23c
- hsa-miR-297
- hsa-miR-299-3p
- hsa-miR-29a-3p
- hsa-miR-29b-2-5p
- hsa-miR-29c-3p
- hsa-miR-31-5p
- hsa-miR-3116
- hsa-miR-3135a
- hsa-miR-3156-5p
- hsa-miR-3174
- hsa-miR-3190-5p
- hsa-miR-320e
- hsa-miR-324-3p
- hsa-miR-326
- hsa-miR-330-3p
- hsa-miR-346
- hsa-miR-4252
- hsa-miR-4257
- hsa-miR-4261
- hsa-miR-4306
- hsa-miR-485-3p
- hsa-miR-488-3p
- hsa-miR-489-3p
- hsa-miR-491-3p
- hsa-miR-501-3p
- hsa-miR-502-5p
- hsa-miR-5195-3p
- hsa-miR-532-3p
- hsa-miR-5590-3p
- hsa-miR-670-5p
- hsa-miR-6835-3p
- hsa-miR-765
- hsa-miR-875-3p
- hsa-miR-93-3p
